HDAC1 (Homo sapiens): relations recorded in MSigDB transcription factor motif sets

HDAC1 has its expression controlled by MAZ; PAX4; SF1 [PMID 34454011]; SP1.